# hsa-miR-500a-3p

Organism: Homo sapiens
Source: DIANA-TarBase v9

Targets supported by HITS-CLIP (1157):
ABCF2-H2BK1, ABCG1, ABR, ABTB3, ACACA, ACAT1, ACBD3, ACO2, ACOT7, ACOX1, ACSL6, ACTN2, ADAM12, ADAM22, ADAMTS9, ADAT1, ADCK2, ADCY2, ADCY5, ADCY9, ADGRB3, ADGRL2, ADGRL3, ADIPOR1, ADIPOR2,
ADISSP, ADM, ADSS2, AFDN, AFF4, AFG2A, AFTPH, AGMAT, AGPAT1, AHCYL1, AIMP2, AK1, AKAP10, AKAP11, AKAP6, ALDH5A1, ALDH9A1, ALS2, AMIGO1, AMPH, ANAPC11, ANAPC4, ANGPTL4, ANK3, ANKHD1,
ANKRD36, ANP32E, ANXA1, AP2B1, AP3M1, AP4B1, AP5Z1, APBA2, APPBP2, AR, ARFGAP2, ARFGEF1, ARFGEF3, ARHGAP26, ARHGEF1, ARHGEF6, ARK2C, ARL6IP6, ARMCX2, ARNT, ARNT2, ARPC1B, ARPC2, ARSG, ARV1,
ASH1L, ASS1, ASXL3, ATG2B, ATIC, ATL2, ATP11A, ATP2B1, ATP6V0A1, ATP6V0D1, ATP6V1C1, ATP6V1G2-DDX39B, ATP8A1, ATP8A2, ATP9A, ATXN10, ATXN3, ATXN7L3B, AUP1, AVL9, B3GALNT1, BAG5, BAIAP3, BCAN, BCAP29,
BCAR1, BCAS1, BCAT1, BCAT2, BCDIN3D, BCL2L2, BCL6, BCL7A, BCL9, BHLHE22, BHLHE40, BICC1, BIRC6, BMERB1, BMPR1B, BMS1, BOD1L1, BRIP1, BRSK2, BSDC1, BTF3L4, BUB1, BUB3, BUD13, BUD31,
C17orf58, C18orf32, C1GALT1C1, C2CD5, C5orf24, C6, CACHD1, CACNB4, CADPS, CALU, CAMK2A, CAMK2G, CAMKV, CAMSAP2, CAMTA1, CAPZA1, CASC3, CASD1, CASK, CAT, CBFA2T2, CCAR2, CCDC47, CCDC88A, CCND1,
CCPG1, CCSER1, CCSER2, CD44, CDC42BPB, CDH11, CDH13, CDH2, CDK17, CDK5R1, CDK8, CDKN2AIP, CDYL2, CEBPZ, CELF2, CELF4, CELSR2, CEMIP2, CEP112, CEP78, CERS1, CFAP298, CFH, CHD2, CHD6,
CHD9, CHTF8, CHUK, CIRSR, CISD2, CLASP2, CLCC1, CLCN3, CLCN6, CLGN, CLIC4, CLIP1, CLK2, CLPTM1L, CLPX, CLSTN3, CLTB, CNKSR2, CNKSR3, CNNM1, CNTN1, CNTNAP5, COA4, COG1, COG2,
COL1A2, COL4A2, COLEC12, COPS2, COQ5, COQ6, CPLANE1, CPM, CPSF3, CPSF6, CPT2, CRB2, CREB1, CREB3L4, CRIM1, CRYAB, CRYM, CRYZL1, CSMD1, CSNK1G1, CSPG4, CSRP2, CTBS, CTIF, CTSA,
CTTN, CUL1, CUL3, CWC15, CXADR, CXCL8, CYB5A, CYP2J2, CYP46A1, DAAM1, DAPK2, DARS1, DCLK1, DCP1A, DCTN1, DCTN3, DCUN1D4, DCUN1D5, DDB1, DDI2, DDX31, DDX42, DDX49, DDX5, DEGS1,
DENND1A, DERPC, DGKA, DHRS7B, DIAPH2, DIP2B, DIP2C, DLG1, DLG2, DLG3, DMD, DMXL2, DNAJA4, DNAJB12, DNAJC1, DNAJC16, DNAJC6, DNAJC8, DOCK3, DOP1B, DPH1, DPM1, DRC1, DRC11, DRC4,
DRG2, DROSHA, DST, DUS4L-BCAP29, DYNC2I1, DYNC2I2, ECH1, ECI2, EFCAB11, EFNA3, EFNA4-EFNA3, EFNB2, EFNB3, EFTUD2, EGR4, EHBP1, EIF1AX, EIF2AK1, EIF2AK4, EIF2S2, EIF2S3, EIF3L, EIF4G1, EIF5B, ELAVL2,
ELF2, ELP2, ENAH, ENO2, ENOPH1, ENOX1, ENPP4, ENSG00000254553, ENSG00000254706, ENSG00000255330, ENSG00000255872, ENSG00000256566, ENSG00000256861, ENSG00000258465, ENSG00000261582, ENSG00000272617, ENSG00000281039, ENSG00000282278, ENSG00000285238, ENSG00000285245, ENSG00000285283, ENSG00000285542, ENSG00000285839, ENSG00000285897, ENSG00000286001,
ENSG00000288520, ENSG00000288637, ENSG00000288684, ENSG00000288698, ENSG00000288721, ENSG00000289694, ENSG00000289697, ENSG00000290315, ENSG00000290318, EPC2, EPHA7, EPHB1, EPHX1, EPS15L1, ERCC6, ERCC6L2, ESRRG, ETF1, ETS2, ETV1, ETV5, EXOSC3, EXPH5, FAM131B, FAM133B,
FAM135B, FAM13B, FAM13C, FAM168A, FAM222B, FAR1, FAT3, FAT4, FBH1, FBXL17, FBXL20, FBXO11, FBXO16, FBXO32, FBXO7, FBXW5, FEM1C, FERMT1, FERMT2, FGF1, FGFRL1, FGL1, FHDC1, FHIP1B, FIP1L1,
FITM2, FKBP3, FLRT3, FOCAD, FOXO1, FRAS1, FRY, FSD1L, FXR2, FZD2, FZD7, G2E3, GABRA1, GALK2, GALNT3, GAS2L3, GATAD1, GATAD2B, GCC2, GDAP1L1, GDAP2, GET4, GGCT, GGT5, GGT7,
GHITM, GINM1, GJA1, GLB1, GLUD2, GLUL, GNA13, GNAQ, GOLGA1, GOLGA4, GOLPH3, GORASP1, GOT1, GPHN, GPM6B, GPR139, GPR155, GPR37, GPR63, GRIA2, GRIA3, GRIN1, GRIN2A, GRK5, GRM1,
GRM5, GSPT2, GSTCD, GTF2H5, GTF3C2, GTPBP10, H1-4, H2BK1, H6PD, HCFC2, HCN2, HEATR5A, HECTD4, HELZ, HERC1, HERC3, HERC4, HEY2, HIBADH, HID1, HIF1A, HIPK3, HIVEP1, HIVEP3, HLF,
HNMT, HNRNPAB, HNRNPC, HNRNPF, HNRNPL, HNRNPUL2, HOOK3, HSDL1, HSDL2, HSPA1A, HSPA1B, HSPA2, HSPA8, HSPD1, HTR1A, HTR1E, HTT, IDH3G, IER3IP1, IGDCC4, IGFBP7, IL13RA1, IMMP1L, IMMT, INA,
ING1, INHBB, INPP5A, INTS5, INTS6L, IPO13, IQSEC2, IQSEC3, IRS4, ISLR, ISYNA1, ITGA6, ITGAV, ITGB8, ITIH5, ITM2B, ITPR1, JADE1, JADE2, JAG1, JPH1, KALRN, KANSL1, KAT2B, KAT6B,
KBTBD11, KCNA1, KCNA6, KCNB2, KCNH7, KCNJ10, KCNJ3, KCNJ8, KCNK1, KCNK10, KCNK2, KCNQ3, KCTD12, KCTD16, KCTD6, KDM4B, KHSRP, KIAA0232, KIAA0408, KIAA1755, KIF13A, KIF1B, KIF21B, KIF5B, KIFAP3,
KLF3, KLF9, KLHDC10, KLHL18, KLHL24, KLHL36, KLHL9, KMT2B, KMT2E, KNDC1, KPNA3, KRAS, KRT19, KTN1, L2HGDH, LAMA1, LAMA4, LAMB2, LAMC1, LANCL2, LARP1B, LBR, LEO1, LETM1, LFNG,
LHFPL2, LHPP, LIFR, LIG3, LIMCH1, LMAN1, LMO4, LOC122539214, LOC128092251, LOXL3, LRP12, LRP1B, LRP2, LRR1, LRRC40, LRRC7, LRSAM1, LSM11, LTAP1, LTBP1, LY75-CD302, MACF1, MACROD2, MACROH2A1, MAN2B1,
MAP1LC3B, MAP4K3, MAP4K4, MAPK8IP3, MAPK9, MAPKBP1, MAPRE2, MARVELD2, MATN2, MATR3, MAU2, MBD2, MDH1, ME1, MED1, MEGF9, METAP2, MGAT4A, MGAT4C, MIGA1, MKX, MMS19, MMUT, MNAT1, MOB3B,
MON1B, MORC2, MOSPD1, MPDZ, MPI, MPPE1, MPPED1, MRGBP, MRPL43, MSANTD3, MTHFD1L, MTIF2, MTNAP1, MTOR, MYB, MYBL1, MYCBP2, MYH6, MYLK, MYO18A, MYO18B, MYO5A, MYOM2, NAA25, NAA30,
NAA38, NAA50, NARS2, NBDY, NBEA, NCDN, NCK2, NCOA1, NCOA2, NDC80, NDFIP2, NDRG2, NDUFB5, NDUFS8, NEFM, NEGR1, NEK9, NELL2, NEURL4, NF1, NFATC1, NFATC2IP, NFATC3, NFKB2, NFX1,
NFXL1, NGLY1, NHP2, NIPA2, NIPSNAP3A, NKAIN2, NLGN4X, NLN, NOC2L, NOL9, NOLC1, NOMO2, NOP9, NOS1AP, NOTCH3, NOVA1, NPNT, NPTN, NRXN1, NSG1, NSL1, NSMAF, NTN4, NTNG2, NTPCR,
NUDCD2, NUDT21, NUP155, NUP188, OBI1, OBSL1, OGA, OGT, OLFM1, OLFM3, OPCML, OSBPL8, OTUD1, OTUD5, OVCA2, P3R3URF-PIK3R3, PABIR1, PABPC1, PAK6, PAN3, PANK3, PAPSS1, PARD3, PATZ1, PAX9,
PC, PCDH11Y, PCDH17, PCDH19, PCDH7, PCDH8, PCDHB14, PCDHGC4, PCF11, PCLO, PDCD10, PDCD2, PDCD4, PDE3B, PDE4DIP, PDGFRA, PDPK1, PDPR, PEX13, PFKFB2, PFKFB3, PFKL, PGBD1, PGGT1B, PGM5,
PHACTR3, PHAF1, PHC3, PHF20L1, PHF24, PHF3, PHKG1, PIAS1, PIGS, PIGT, PIK3CA, PIK3CB, PIKFYVE, PIM3, PIP4K2B, PITPNA, PITRM1, PKN2, PLAG1, PLCB2, PLCD1, PLCL1, PLEKHA5, PLEKHM3, PLEKHO2,
PLK2, PLPP4, PLPPR4, PLXDC2, PLXNA3, PNMA3, PNN, POLDIP2, POLR2B, POP5, POU2F1, POU3F2, PPAT, PPFIBP1, PPFIBP2, PPIP5K2, PPM1A, PPM1E, PPM1H, PPP1R12B, PPP1R15B, PPP2R2A, PPP2R2B, PPP4R3A, PPP6R3,
PRDM15, PRDM2, PRDM4, PRDX4, PRKAR1B, PRKCI, PRMT1, PRP4K, PRPS1, PRPSAP2, PRRC2C, PRRG1, PSD3, PSMB2, PSMD3, PTBP2, PTBP3, PTGES3, PTPN11, PTPN5, PTPN9, PTPRB, PTPRD, PTPRE, PTPRG,
PTPRN, PTPRU, PWP1, PWWP2A, PXDC1, PYGO1, QARS1, QRSL1, QSER1, R3HDM1, RAB10, RAB21, RAB30, RAB33A, RAB3GAP1, RAB3IP, RAB9B, RABEP1, RAC1, RAD54L2, RAI14, RALGDS, RANBP2, RASGRF2, RASL11B,
RASSF5, RBBP4, RBFOX1, RBM12, RBM14-RBM4, RBM17, RBM24, RBM33, RBM41, RBMS1, RCAN2, RCN1, RELCH, RELN, REPS2, RFC3, RFX3, RHOA, RHOBTB1, RHOBTB3, RIC8B, RICTOR, RIMS1, RIMS2, RIOX1,
RLF, RMND5A, RNF10, RNF114, RNF128, RNF144A, RNF157, RNF180, RNF20, RNF216, RNF24, RNGTT, RNPEPL1, ROCK1, RP2, RPL12, RPL17-C18orf32, RPL18A, RPS14, RPS23, RPS3A, RPS6KA4, RPS6KA5, RPS6KA6, RPS6KB2,
RPS6KL1, RRAGA, RRAGB, RSAD1, RSBN1L, RSPRY1, RTL5, RUNX1T1, RYR2, SAFB2, SALL2, SAMD4A, SAP130, SAR1A, SASH1, SATB1, SBF2, SBNO1, SCAI, SCD5, SCFD1, SCML2, SCN3A, SEC22C, SEC23A,
SEC24B, SEC24C, SEC24D, SEC63, SEMA3C, SENP2, SERPINF1, SERPINH1, SET, SEZ6L, SF3B2, SGCB, SGMS1, SGSM1, SH3BP1, SH3GLB2, SH3KBP1, SH3RF1, SHC3, SHISA5, SHROOM1, SHROOM2, SIK3, SIRT2, SIX4,
SKIL, SLC10A7, SLC12A2, SLC12A5, SLC12A6, SLC19A2, SLC20A1, SLC22A15, SLC24A4, SLC25A26, SLC25A3, SLC25A44, SLC26A11, SLC30A5, SLC30A9, SLC35A2, SLC35F1, SLC35F3, SLC35G2, SLC39A6, SLC44A1, SLC4A10, SLC4A7, SLC5A5, SLC6A1,
SLF2, SLIT1, SMAD2, SMAP2, SMARCD2, SMG7, SMIM13, SMPD2, SMURF2, SNAI1, SNAP91, SNX14, SNX17, SNX19, SNX4, SOBP, SORBS2, SORT1, SOS1, SOX11, SOX4, SP9, SPAG9, SPG7, SPOPL,
SPRED2, SRBD1, SRGAP1, SRPK2, SRSF3, SSBP2, SSRP1, SSX2IP, ST3GAL1, ST6GALNAC6-1, ST8SIA5, STAT5B, STK24, STON2, STX17, STX7, STXBP5, SUPT4H1, SYCE1, SYNC, SYNJ1, SYNM, SYT17, TADA2B, TANC1,
TANK, TAOK2, TATDN1, TBC1D13, TBC1D9, TBC1D9B, TCERG1, TDRD3, TECPR2, TEKT4, TENT4A, TESMIN, TESPA1, TEX10, TFDP1, TGFBR1, TGFBR3, THAP11, THYN1, TIA1, TIAL1, TIE1, TIFA, TIGD2, TIMCC,
TIMMDC1, TIPRL, TM2D3, TMC6, TMCC1, TMCC2, TMCC3, TMEM135, TMEM151A, TMEM167B, TMEM178B, TMEM248, TMEM255B, TMEM41B, TMEM65, TMEM9, TNC, TNFRSF12A, TNFRSF21, TNPO2, TNR, TNRC6B, TNS2, TOP1, TOX,
TPP2, TPPP, TRAF6, TRAK2, TRAM2, TRANK1, TRAPPC8, TRAPPC9, TRHDE, TRIM2, TRIM25, TRIM33, TRIO, TRIP11, TROAP, TRPM2, TSPAN5, TTBK2, TTC3, TTYH1, TWF1, U2SURP, UACA, UBAP1, UBE2E2,
UBE2L6, UBFD1, UBN2, UBR2, UBXN4, UFSP2, ULK1, UNC50, UNC80, UPP1, USP14, USP24, USP33, USP34, USP37, USP4, USP49, USP6NL, VAMP4, VDR, VEZF1, VIRMA, VPS13A, VPS13C, VPS16,
VPS33A, VPS35, VPS36, VPS39, VSIR, VSTM2L, VWA5A, VWA5B2, VWF, WASHC4, WASL, WDFY3, WDR1, WDR3, WDR70, WRNIP1, WSB1, WWP1, WWP2, XIAP, XKR4, XPO5, XPOT, XRN1, YAE1,
YAP1, YEATS2, YES1, YIPF6, YME1L1, ZBTB20, ZBTB47, ZBTB8B, ZC3H11A, ZC3H14, ZC4H2, ZCCHC12, ZCCHC4, ZEB2, ZFC3H1, ZFY, ZFYVE16, ZMAT2, ZMPSTE24, ZMYM4, ZNF160, ZNF189, ZNF207, ZNF219, ZNF287,
ZNF385B, ZNF407, ZNF639, ZNF711, ZNF721, ZNF746, ZRANB2

Targets supported by HITS-CLIP, PAR-CLIP (439):
PSMC2, ARPC5L, FLNA, GLCCI1, AMOTL2, GAD1, EXT2, TCEAL4, BCAR3, TMEM115, UNC13A, NOP2, CILK1, AHNAK2, EPRS1, CHD8, GAPDH, BAG3, SON, REV3L, RABGAP1, ISOC1, MAST1, JAK1, BRWD3,
CSK, PCDH1, SMARCA5, DSP, NIBAN2, LPIN1, TOGARAM1, NACC2, GMPPA, SPIN1, ERBB2, CNN3, GRK2, FLNB, ANO1, TULP4, STRN, RAI1, NCKAP1, CLPB, IPPK, EDARADD, CPSF1, VTA1, DDX39B,
NDRG3, TOP2B, CIZ1, PAFAH1B1, DOCK9, HK1, MYLIP, GCN1, YWHAZ, SP4, IRF2BPL, NDUFB2, NACA2, SMG1, RPL11, URB2, AXL, YTHDF3, FLNC, SLC25A16, LDHA, GLRX2, ABL1, RC3H2, CUL5,
BRD4, LLGL2, ADGRG1, ARL6IP5, QRICH1, SYNGR2, SYNE2, DYNC1H1, PTPRK, FEM1B, H2BC8, DDX21, MAP1B, LUZP1, MPHOSPH10, CDC42, ARFGEF2, MTSS2, CSDE1, EIF3B, SIPA1L1, DDAH1, MAST4, GNG12, FNDC3B,
SEMA6B, HSPBP1, BTAF1, PCNX1, PPP4R1, MBOAT7, MFHAS1, FTH1, HYOU1, SLC29A1, DLD, TGM2, LTN1, BIN1, F2RL1, SPTBN1, PRR14L, MDN1, RAB5B, ZCCHC14, AP2S1, AKAP12, RTF1, GGNBP2, CDK6,
MAZ, JMY, SUPT6H, ZBED6, COPB2, DHCR24, SREBF2, PUM2, STIP1, NXPH4, B4GALT5, KIF26A, USP38, BAG6, CCDC6, LATS1, PIP4K2C, BRPF3, SP1, MED15, CAPRIN1, TXNDC12, MED8, FUBP1, AREG,
COL12A1, PCM1, SOCS5, PPP1CC, EIF6, ASF1A, AGFG1, ARMC8, KBTBD2, SCN2A, PFKM, MTCH2, RNF44, ELF1, CIPC, RNF40, SNX5, ANLN, MET, NCOA4, OGDHL, EDC4, RBM27, BLTP2, ADGRL1,
NFAT5, TNPO1, ZNF598, ELK1, NFE2L1, CHD3, ARID5B, DSTYK, SLC2A4RG, DCAF8, AGO2, CLTC, ABL2, JDP2, PRKDC, DICER1, PTPRJ, NOTCH2, WNK1, BCS1L, SMARCA2, NARS1, EPHB4, UBE2H, QSOX1,
SCRN1, SLC38A2, CBLL1, LAMP2, RBAK, ITGB4, BCL9L, SCD, SETD1A, MEX3D, SECISBP2, KDM7A, RCC1, PPP3CC, EIF4G2, HMOX2, TNRC18, GAPVD1, LIN7A, ACTN1, TSC2, IQSEC1, KDM6B, MLEC, MKRN1,
ZBTB43, RPL23, CAP1, IQGAP1, MRFAP1, ACTR1B, NR1D2, VEGFA, OSMR, EIF2AK3, PTPRF, SNRNP200, RANGAP1, ONECUT2, PGK1, RNF130, NAP1L1, ZNF652, SMURF1, KDM5B, ZFX, VIM, SLC35F5, UBE2O, AKAP13,
IPO9, FASN, MED13L, NUP210, MTMR4, MTCL1, PPP4R2, TRIP12, ASXL2, SERP1, APPL1, QKI, FBXW7, ENO1, HGS, BRWD1, MBNL1, AARS1, ENC1, TMED2, OSER1, NOP10, PLOD1, ATP2A2, CREBBP,
UBR4, SPTAN1, RHOB, LEMD3, ZMYND8, ZFHX3, APLP1, STAU2, BAZ2A, XPO6, SNRPB, DDX3X, FBN1, EIF3J, SYNCRIP, FLII, DYRK1A, ADNP2, ITPRIPL2, LRP1, AP2M1, ZBTB10, HNRNPA2B1, SPCS3, CAD,
THRAP3, ATP6V1E1, NSD3, RCOR1, SND1, KDM5A, NCOR1, PDE2A, NRBF2, SREK1, HYCC2, HIPK1, TOMM5, PRICKLE1, SOCS4, RSF1, MSL2, PSMD2, RNF19A, FAM120A, USP9X, AIMP1, RAB22A, SLK, BLTP1,
MAGED2, PURB, PEG10, DIAPH1, EPB41L1, PRPF8, MEF2A, PLEKHH1, SAMD12, PIK3R3, PLXNB2, TMEM131L, NDFIP1, MYH9, BAZ1B, RNF145, CDK12, FBXO41, ENSG00000284292, SRSF2, LY75, DDX10, EP300, TASOR2, USP46,
SF3B1, MINK1, EPHB2, RBBP6, GLG1, ACVR2B, ANKRD12, SLTM, FOXN2, TM9SF3, MAPK8, WIPI2, YOD1, STC1, SIN3A, AGAP1, DMXL1, PPTC7, DDX24, ERAL1, KMT2D, TBL1XR1, CRBN, NCOA6, USP15,
CSTB, FN1, ANKHD1-EIF4EBP3, DYNC1LI2, TBC1D23, ZFHX4, PTGFRN, RNF181, PSMC4, MRPL47, NRP1, NCOA3, PPP1R16B, HDLBP, ADRB1, DNMT1, SETD2, TTN, STT3B, ZFAND5, CIC, PLEC, YTHDC1, SETD5, MFN2,
FBXO21, GABARAPL2, CDK16, HNRNPR, PSMC3, AMFR, RC3H1, CDC42SE1, RREB1, CHN1, HOMER1, ENSG00000285304, KHDC4, AMMECR1L, IVNS1ABP, BICD1, NUCKS1, TET3, TJP1, GPRC5A, MGAT4B, CHMP1A, CD4, AKT3, ZNF644,
NCOA5, UCK2, KMT2A, XPO1, GNAS, PDCD6, ZFR, DHX30, PURA, AKIRIN1, STAM, YWHAQ, GOLGA2, USO1

Targets supported by HITS-CLIP, PAR-CLIP, qCLASH (3):
- ARIH1 (ariadne RBR E3 ubiquitin protein ligase 1)
- EEF2 (eukaryotic translation elongation factor 2)
- SLC30A7 (solute carrier family 30 member 7)

Targets supported by PAR-CLIP (1639):
RXRB, PHC2, GLYR1, CHERP, RCC2, DSC2, PLEKHM1, CDCP1, ARHGEF9, CPT1A, RYBP, NLRX1, PAPOLG, TMEM62, SLC35F2, DOCK6, CTNNB1, GMPPB, TIMP2, NXPE3, PPP3CA, NAPA, NOL6, PAGR1, USP1,
NOTCH1, LATS2, RPTOR, MTCL2, HLA-C, H4C13, PROCR, CDV3, SARS1, KTI12, RARA, ACADVL, LSM8, RPRD1B, CERS2, RNF103, THAP12, CDCA5, TGOLN2, EMC4, CALD1, NDEL1, FKBP4, ACTR3, EIF3D,
MYL12A, POLDIP3, CD226, CEP43, MAP2K1, TATDN3, SOCS3, SQSTM1, ZNF185, POLR1A, CHST3, UBAP2, SKIC2, MICALL1, WDCP, GINS2, NHLRC2, MYCL, TPM3, DAB2IP, POLR2A, NUP37, ZDHHC20, INTS1, FGF18,
SLC45A4, RUVBL2, SPNS1, EFR3A, MAFK, E2F7, HLA-B, MRPS25, CANT1, TMEM216, ANXA11, SAMTOR, RTL8C, E2F1, SHROOM3, CNOT3, MSANTD4, UBE2K, NUP98, ERLIN2, KLC2, FBL, RHBDF2, TMEM203, PYGL,
CRYBG2, NAT9, RARG, EIF1AD, NUP153, SEMA7A, COL6A2, LMNB1, FASTKD5, DAXX, SNRPD1, AP1S2, MAP7D1, FBXL8, KLHL21, RETSAT, USP47, DCK, DHX34, C9orf152, RPL13, ZNF496, F11R, NUP107, PROSER3,
SOD2, KXD1, PABPC4, THAP7, EGFR, FBXL14, ITSN2, MCM5, ETV3, CCT2, EIF4A1, KCNB1, FPGS, PHLDA3, SUZ12, BANF1, NKD2, PFAS, SLIRP, BLOC1S2, TMX1, MAF1, DHX37, USP27X, LOXL2,
AP1G2, SACS, PKD2, FSTL1, SHANK3, CDCA3, ANXA3, DRG1, NDST1, BCCIP, SLC12A7, CNNM4, PRUNE1, MTF1, TAGLN2, NFIB, ASB6, SOX12, DLST, POLR3A, HPCAL1, SLC26A6, TFIP11, ILRUN, SNRK,
ABHD17B, GRAMD1B, SLC16A6, TPI1, RANBP10, IQGAP3, TUBGCP6, NFKB1, PIEZO1, PARP1, PATL1, HMGCS1, VEZT, HNRNPM, TRAM1, DUS1L, NDUFS4, ZNF275, CPE, EEF1AKMT2, ABCA2, RAD23B, TMEM63B, BTG2, MBTD1,
SDE2, AGO1, ANKRD46, RAB5IF, USP31, PRDM11, SYMPK, NALF2, ANKRD13A, SPPL3, KIDINS220, PCBP1, NELFCD, MIEF1, CAMSAP3, C1QTNF6, MEF2D, GMPS, UBR7, BAG1, PLCXD1, PARPBP, N4BP3, LIN52, RNASEK,
ARID1A, NCBP3, NUP58, PALLD, SRRM2, GRSF1, CALM3, MDFI, LRRC8C, PTK2, LLGL1, CDK9, LSS, VCL, DNAH2, GPATCH8, GGA3, USP39, TEX261, N4BP1, RHOV, EHD4, NF2, PADI2, CITED2,
SLC4A2, LMNB2, ATR, HSPA14, SRC, CMTR1, PRODH, CCNB1IP1, TBX3, PPIA, RBM25, APEX2, H1-5, SOCS7, MEGF8, ANKRD40, E2F2, SUPT5H, FOXJ3, SNAI2, TUBA1A, TMEM11, ANAPC7, DDX47, MAP2K2,
MPP3, MYL12B, ESYT2, PPP1R13L, ZNF726, MYEOV, CDC50A, EPPK1, GRAMD1A, TSC1, CCT5, THBS1, SLC38A12, UBE3A, SCAMP3, PARK7, SARAF, CLUH, POLG, GLS, PNPLA6, RAPGEF2, AMZ1, TRRAP, CDC42EP1,
EFNA5, TRPC6, HEXD, LSM14B, ELOA, UBE2I, SRRT, CCNB1, SLC35H1, NPTXR, SPEN, DLG5, RERE, USP20, CENPO, ITPRID2, VASP, HUWE1, ZNF410, ATXN7L3, GIGYF1, TMUB1, ATP1B1, FNBP1L, STXBP4,
KRT86, FAM86C1P, FAT1, ETNK1, RALGAPA2, RBSN, NPEPPS, LCOR, ZYX, PPT2, PPIF, DHDDS, THOC5, ZNF197, TCEANC, BTBD7, DUSP2, RAF1, TNFSF12, ZZZ3, ANKRD11, NLK, PARG, ZBTB4, DNMBP,
HMG20A, FOXC1, SNX8, EMC1, HIPK2, TRERF1, ASPH, ZNF670, LIN9, KLC4, FLYWCH1, SSH2, ZBTB38, NLE1, CCDC14, KIF1C, TAPBP, ZNF827, DUSP5, SLC25A46, BCKDK, HMGXB4, DPP9, ZNF384, SF3A2,
ADAM19, ZNF462, EVI5L, FZD5, SUMF2, CLMN, TRIM8, TAOK1, CRK, STRN4, GPS1, GRIPAP1, PSMB4, CTNND1, SMAD5, KLHL22, UNG, INCENP, ITGA3, CHPF, VCP, TEAD1, ZNF107, EEF1A2, ZNF263,
PSMC5, BCAS4, MTMR12, NXF1, KRT81, PRC1, UBAP2L, ARAP3, CHID1, COTL1, CCNT2, ATF2, RXRA, MMP24, PAK4, ITPR3, UTP3, GBF1, MEPCE, TCF7L1, ARHGEF2, RNF213, UBN1, SNTB2, TEAD4,
PPP1CB, ENSG00000173366, SLC35A4, PTPN12, ALDH18A1, ZBTB39, RAP2C, RO60, TCP1, IRS1, BLMH, PSME3, ARPP21, HNRNPH1, ATP6AP1, IRAK1, FAM193A, CDC27, DCP2, GNL3L, DRAP1, BDP1, PELP1, PHTF2, NPDC1,
PRKAR1A, CASZ1, LARP1, GRAMD4, RSRP1, ZNF346, FUBP3, LIMK1, PLEKHA1, TMEM167A, TNK2, TSPYL1, RIC8A, PRKCZ, COL1A1, FBXO10, PSAT1, NDUFA8, ACTN4, ACIN1, H4C5, IP6K2, PI4K2A, YWHAB, CLINT1,
CNOT9, FOSL2, DUSP14, CNOT6L, TUBB6, SIL1, CUL2, DISP1, CPSF7, SLC39A10, VAMP2, CELSR1, RPL31, CNBP, GRWD1, RRP12, PMPCA, CLIP3, CDC123, SRRD, DNAJB2, SHISAL1, CYP26A1, CLK3, ALDH3A2,
FBF1, AGFG2, FAM32A, PDE12, SMU1, TFCP2, CCNO, TSR1, GABPB2, LSG1, ANKLE2, IP6K1, CSTF2T, SUGT1, NIT2, SLC38A1, WDR45B, ZNF574, DDX41, PPP6R2, CEP170B, P4HB, CD276, DCAKD, KRT34,
ZC3H4, VAMP8, POLE, HDAC4, ZFP36L2, FNBP1, PRTG, USP54, ANXA7, EDEM3, PRRC2A, RNF123, PICALM, EEIG1, TBCB, TMEM121B, UNC93B1, SLC20A2, SRPRA, MYBL2, MMP14, REXO1, TMEM209, RRP1B, NT5E,
BCAM, SSR2, C2CD3, MYL6, ZMIZ1, TNFSF14, WDR74, NHSL3, KIF4B, MKNK2, CYFIP2, ACYP1, ATP5F1B, SLC6A9, LIPH, DUSP8, BDH1, HARS1, RTF2, EPOP, TAOK3, VAV2, KLF2, DNAJC14, ENSG00000250644,
EMC8, OAZ2, UBP1, PAF1, TPBG, GNPTAB, PJA1, ESPL1, RPAP1, ELOVL1, CNTNAP1, NDOR1, TNFSF11, SF3B6, DCAF1, CSRP1, SIAH1, CTC1, PSMD5, ERC1, FTSJ3, ERG28, UBR3, RTKN, HSPH1,
ZDHHC18, TUBB4B, DYRK2, RUMY3, UBE4A, SRSF6, RPF1, PITPNC1, CCT6A, PGD, GDAP1, IQCJ-SCHIP1, SZT2, CLSTN1, PRKCE, SNRNP70, PPARGC1B, SESN3, SHKBP1, TMBIM6, REST, MAPT, CLBA1, ALDH2, CLPP,
NUDCD3, ANKRD28, SMAD3, FAM53C, CAPN15, RIC3, GARRE1, TM9SF2, MRPL4, SKI, EIF4A3, WAC, RAC3, C1orf52, EXOC3, ACTMAP, ASB8, CSTF1, MRPS21, B4GALNT4, PARD6B, FADS3, REXO2, TTC28, ADCY3,
AHCY, LAMA5, PAK2, UBALD2, IFRD2, G6PC3, IL6R, TOR1AIP2, RTN4, AP1M2, TMOD3, PLS3, CCP110, CEP192, KLF17, DIDO1, ANAPC2, EIF3CL, PVR, CPD, TMEM242, RPS29, CARHSP1, CTDNEP1, PTTG1IP,
LYL1, ABHD10, YWHAG, CBX6, RPL15, GNB4, SH3BGRL2, UBE2R2, GAN, NECTIN1, RSRC2, ZNF85, TATDN2, PDXK, LGALS3BP, ATP13A3, PHACTR4, FAAP20, BTBD6, AP3S2, CHTOP, RRAGD, MYOF, UGCG, FZR1,
PRKCA, NFYC, MED29, MIDN, ATRAID, TCF3, H4C1, LRRC8D, SERTAD2, UAP1L1, PDLIM7, NUP54, XBP1, PHKA2, ATP6V0B, MRPL24, FER, ZNF707, COPZ1, BRPF1, OS9, PXN, HNRNPA0, ZNF576, MITF,
P3H4, PLXNA1, NPC1, B4GALT1, MYORG, ARF1, HERC2, TRAF3, PPM1D, PCGF3, SENP3, NDUFS1, TSPAN4, TXLNA, ANXA6, DDX23, LNPEP, MMP24OS, INO80, PSMA7, CALCOCO2, MAST2, HROB, SLC6A8, ZNF57,
PISD, H3-3B, APOOL, DFFA, ABHD18, ITGB1, RAB3D, SNX1, LENG8, EIF3H, RIPK4, UNC5B, NKIRAS2, PIK3C3, CYB561, BCORL1, PRDX2, MARCHF5, CSNK1D, PLXND1, ZNF592, DBNL, SYT12, ATP6V1A, SLC27A3,
TGIF1, SCARA3, PIGV, UNC119B, ZBTB22, NPLOC4, RBM28, POLR2C, NISCH, MAP3K10, NXN, ATP1A1, SRSF8, RBM12B, ESYT1, WSCD2, INF2, PPP2CB, PRKACB, KCNQ2, PER2, GRINA, PSMD14, TALDO1, EPHA2,
LIMA1, KIF20A, TSLIG3A, RASA1, KDM3B, OAS3, TBC1D7, CACNB3, DDHD2, SACK1G, TLN1, ZBTB18, NARF, UNC13B, LMAN2, RBPJ, MIDEAS, RNF34, PPP1R12C, GATC, RBM15B, PNRC1, OST4, ATN1, IGF2,
LRIG2, SLC35B2, SRSF7, VARS1, ECSIT, CASP8, DPM2, KLHL38, SOD1, RBM15, NAA60, NBPF12, TP53I11, EAPP, ILF2, LRRFIP1, IFIT2, ELP4, RAB40C, DOT1L, ECPAS, CEP250, H2BC11, ZNF431, PRUNE2,
MDC1, NSD2, SMARCD1, PHB2, APC, HACE1, KLHL28, HSPA5, TOMM40, PPP4C, CELSR3, KPNB1, NPHP3, PSMD13, UBQLN4, NCF2, EHD1, PHLDA2, SGO1, MCL1, CHD4, BRD3, ARPIN, CIT, PLCB3,
UCHL1, BTBD2, SPATA13, NRBP1, DSE, RAD18, XPNPEP3, FGFBP1, SF3B3, CASP3, PTDSS1, ZNFX1, PPP1R35, ARCN1, LRRC8A, SUSD6, NCOR2, PTAR1, DVL3, CRTC3, SH3BP2, EPHA1, TMEM245, MTHFD2, KLF13,
GAK, AREL1, PSMD11, LRP10, VPS37A, KHNYN, CCT8, FGFR2, TCF20, RAB31, SLC16A5, ATF7, PFDN4, CPNE8, NSMF, PDIA3, SIN3B, SLC9D1, MYH14, NCLN, ITM2C, IGF1R, NUDT5, NDUFV3, TRAPPC2L,
FAF2, RBM22, EIF5AL1, ZNF620, VPS37B, DKC1, GLE1, LAMA3, TAF13, CENPL, PNPLA3, TRIM41, CNST, ATXN1L, AMER1, PGS1, SF1, AP2A1, PACSIN2, MDM2, RPS4Y1, ZNF232, TARDBP, PTCH1, TBC1D10B,
PTPN23, PDS5B, SEC24A, OTOA, XPO4, RNF11, MYPOP, NACC1, COPE, DGCR2, WDR90, KRT6A, EIF5A, GPS2, SRGAP3, TAF5L, FAM168B, ZNF202, ZNF121, FADS2, CNIH1, ACTB, FASTKD4, HDAC5, YIPF3,
HMGA1, CTCF, UBE2J2, PLK1, ADM2, SH2B1, ST3GAL2, NNMT, MYADM, POLR1D, MAML1, CRYBG3, SLC39A1, B3GALT6, MAP1S, STIM2, JUND, PKN1, TMEM82, INHBA, RANBP9, PPP1R8, SIKE1, ARRB2, SPATS2,
CRLF3, NAP1L5, ELF4, CPEB3, GRB2, NUDT3, ZNF251, CBX4, ARID3A, ZFYVE26, MTA2, INTS2, KMT5B, THUMPD3, TMEM107, VCAN, KIFC1, HDGF, SDHA, SEMA3A, ARK2N, GIPC1, APLP2, ANTXR1, RPSA,
LZIC, SLC7A1, TBCC, CNN2, LASP1, EXOC8, DAG1, ZMYND11, EOGT, MSL1, THEM4, ARHGAP23, PPP1R37, DMPK, BCL2L1, CCDC117, IGF2BP2, UGDH, PSME4, C8orf33, TRIM56, DGKD, MDK, CLDN4, ADGRG6,
JUP, GGH, SAE1, NFYA, KITLG, SNUPN, KAT2A, GPI, SRPRB, BAIAP2L1, APBB1IP, ADCY1, NR2C2, GPAA1, ADAR, LRBA, POGZ, STRIP1, LDHB, C11orf68, PLCD3, TENM3, ELFN2, ITGAE, DBR1,
HSPG2, ABCF2, MESD, RHBDF1, DNM2, BFAR, IGF2R, ZC3H13, SCAMP4, CLDN11, CMTM8, DCAF7, NDRG4, MDM4, GRIK3, APOBEC3F, CAV1, BET1L, SNX18, VKORC1L1, UBE2Z, PSPC1, DBF4B, U2AF2, KPNA6,
GTF3C1, SSPN, FAM20B, GFOD2, WDR26, STK38, NFATC2, FHOD1, RBM3, ZMIZ2, ZNF697, SIPA1L3, NIN, SNAP47, RPLP1, DDAH2, THEMIS2, LRP5, SRCAP, ZNF316, NELFB, USP11, RNASEH2C, UBE2S, INIP,
MAPKAPK2, ZBED4, ECE1, TCTN2, ZBTB21, LOC112694756, CBX1, CSNK2A1, EXOC7, ENTPD4, FIZ1, SMC1A, PRELID1, CIAO2B, NKD1, CCDC86, ANKRD13B, ASPSCR1, ACHE, VAPB, PLCG1, KIAA0040, RPS9, UMPS, SBNO2,
TUBB, ZBTB7B, CALM2, EEF2K, TM9SF4, FOXM1, CARD10, PDHB, TFR2, ATF3, PIK3R2, UBE3B, PARP2, ZZEF1, EDF1, PKP4, LONP1, SMARCA4, KIAA1217, YY1, TAB2, KCTD1, MCM4, RBM14, PRDM1,
ZDHHC7, BRMS1L, ANKRD27, SLC39A4, INTU, PDAP1, EDEM1, PTBP1, ELF3, COQ9, TSG101, NUP88, ZBED3, ANKRD33B, FBXO45, ATF7IP, SEC61A1, STK4, BAZ1A, PLPPR3, ARHGAP35, APAF1, MRPS10, GSR, EPN1,
LIN7C, BTBD3, NECTIN2, KLK4, AKT1, PYCR2, DCAF13, ASF1B, MED4, FGD3, HNRNPUL1, DGKZ, MLF2, PTGES2, PSMA4, HINT1, DPP8, FBXL18, ATP6V1F, SPAG5, ZC3H12C, FURIN, CCNG2, RAB3IL1, PQBP1,
CNOT6, ZNF708, SDC1, H1-10, UTP4, LOC128125822, NUMA1, CTSC, BBX, RHOT2, AK2, RAB1B, INPPL1, MAT2A, TSC22D2, SBF1, JARID2, ADAM15, IGFBP4, DAZAP2, USPL1, RBM19, PPAN-P2RY11, PTPN1, TACC3,
DNAJA1, RNF220, MAPK1IP1L, MFSD12, SMCHD1, EPC1, PEF1, ARHGDIA, UPF2, RNFT2, RBM8A, ARHGAP1, EIF3F, EHBP1L1, RCN2, LMNA, PRRC2B, NUCLEOLIN, ATG4C, SH3TC2, PSME3IP1, ALAD, STT3A, HHIPL1, OBSCN,
P2RY10, THEM6, TOR3A, TMEM201, SPEG, RPRD2, LIN54, AP1G1, NUP214, PIP5K1A, TRAF7, ERI2, PALS1, GATD1, SAMD8, CHKA, CTNNA1, PLPPR2, DYNLT1, TIGD5, H4C3, SNTB1, ENSG00000255730, GRIN2D, MROH6,
HNRNPK, TRIM65, GSE1, ENSG00000258674, AHDC1, CLASRP, KLRF2, RGS6, SLC6A4, SYS1, ATP1B3, SERBP1, CBX5, ATG4B, TMED9, ARLN, KIF2C, RAB35, SLC17A9, IRS2, MCUR1, PREX1, SPOCK2, TNFAIP2, SFN,
WEE1, POMGNT1, NSD1, TRIM26, MANBAL, NUFIP2, ARL2BP, TPM4, NCAPG2, HIRA, BAP1, TRAF4, PDP1, FMNL3, PRAG1, RBCK1, BBC3, ARHGAP17, PPARD, SLC25A39, SEPTIN6, KDM5C, COPS7A, VANGL1, ARF5,
AGRN, PPP1R9B, VAMP3, FBRSL1, RFX1, AGO4, PAQR3, PDP2, SMARCAD1, ATAD2, BCL7B, POMK, HMGN5, KLF6, APOC1, KIFC3, ZNF608, TRPS1, ARL5B, VCPIP1, ZSWIM8, APCDD1, MYH13, MKI67, DCUN1D3,
ZDHHC13, NBAS, MT2A, STK35, RNF38, ATRX, GSPT1, OSBP, KMT2C, ARHGAP45, TPD52, CD81, LRRC4, DCTN5, RSBN1, CCND3, S100A11, CPEB2, PPM1B, EWSR1, MTDH, MUC5B, CSNK1E, RASSF7, ZDHHC24,
CNNM2, BRD2, MICAL3, PPIE, BCOR, ADGRB1, ARHGAP21, MTRNR2L1, MFRP, TMEM184B, STIM1, HYPK, PNPO, WDFY1, HTR6, TUFM, ZNF24, PCBP2, SLC39A9, HIP1R, ALS2CL, ANKIB1, GOLT1B, SLC48A1, PCMT1,
ATP5F1A, ZC3H18, DHX38, H2AZ2, RANBP6, SEPSECS, POC1B-GALNT4, NFIA, TBC1D24, SNRPD3, SWAP70, SYNPO2, MFAP1, NFIL3, GRPEL2, CUX1, MGAT1, RECQL4, MSX1, CKB, NBL1, WWC1, IK, SLC36A1, EVPL,
HELZ2, P2RY6, RAD21, DNAJB1, SH3PXD2A, RFC2, TNS3, NRAS, USP5, GTF3C5, ZNF282, PCYT1A, COL18A1, PDCD7, AZIN1, ACD, CDH1, GPR20, CD59, CCDC9B, RPL10, MORC4, CELF1, PKMYT1, TOMM7,
NSUN2, LYPD6, HPS3, CTDSPL2, RHOF, NR6A1, AOC3, MCM3, FLOT2, ZGRF1, HMGB2, GPATCH2L, MBD3, CSNK1G2, KCMF1, C12orf76, LARP4, TPX2, ITPRIP, TTI2, CSE1L, MGAT5, DHX15, IGBP1, MED12,
TP53INP2, CASKIN2, RPS6KB1, CYB5D1, DOCK4, SSR1, PCNX3, PTCD1, STK38L, RAB14, NOL4L, SEZ6L2, KPNA1, CDC42BPA, ZC3HAV1, COX19, TAF4, PRKX, USP19, TRIM28, XKR6, PIK3R1, SLC19A1, RPS13, IL2RB,
CENPF, SCARB1, IRF1, RBM26, NR2F2, AMBRA1, WWTR1, SRP14, GNPNAT1, PKP1, H4C14, HNRNPU, LRRC59, GEMIN4, PRR12, CAPNS1, RUSC2, SPRY4, BPTF, PUM1, CNOT12, SLC7A5, PIF1, GPC1, CD2BP2,
ZDHHC23, RPS6KC1, GRB7, SP100, SOWAHC, SPOP, COX6C, TRMU, NAA16, MELK, TOR1B, D2HGDH, DDA1, MYC, BACH1, SF3A1, RAB11FIP2, MAP3K11, NDUFA12, SELENOI, IPO7, BTBD9, WTAP, SZRD1, HECTD1,
TBK1, YTHDF2, WDR81, OGFR, PDLIM5, EHMT2, YKT6, MAVS, FAM135A, CXXC1, FHOD3, GSDMA, EREG, CD46, NDUFB10, ADRM1, SPTY2D1, KDM2A, NUP50, CYB561D1, ASAP1, PUF60, AHNAK, PCNT, NME1,
RPS6, PABPN1, SETD1B, HLA-A, PHB1, CCN1, MED26, SLC39A7, TMEM147, EEF1D, EGR2, UBA1, FOXP1, MX1, PSMB5, MX2, CSRNP1, NTSR1, BMI1, ILK, MAP3K3, RAP1B, DSCC1, SDF4, HM13,
ZBTB34, SEC16A, SRF, BAHD1, CEP350, FUT8, LCN2, HOXA3, VHL, MRPL51, STMN1, MAN2A2, RPS3, BTF3

Targets supported by PAR-CLIP, qCLASH (1):
EIF5

Targets supported by qCLASH (7):
- ATPSCKMT (ATP synthase c subunit lysine N-methyltransferase)
- BACE2 (beta-secretase 2)
- HEXA (hexosaminidase subunit alpha)
- INTS14 (integrator complex subunit 14)
- MT-ATP6 (mitochondrially encoded ATP synthase 6)
- NEDD4L (NEDD4 like E3 ubiquitin protein ligase)
- RPL10A (ribosomal protein L10a)
